# NONMMUG036605

Organism: Mus musculus
Source: miEAA, NPInter mature

microRNAs (3):
- mmu-miR-144-3p
- mmu-miR-491-5p
- mmu-miR-7003-5p
